# Pleuropulmonary blastoma

Organism: Homo sapiens
Source: Enrichr library Rare Diseases GeneRIF Gene Lists
Set type: genes associated with a disease
Resource: https://www.ncbi.nlm.nih.gov/gene/about-generif

Genes (14):
BRCA1 BRCA2 DICER1 FGF10 FGF9 FGFR2 FH IGF2 MYCN PTEN SHH TP53 TP63 YY1
